# notochord

Organism: Homo sapiens
Source: Harmonizome dataset GeneRIF Biological Term Annotations
Set type: biological term
Association: gene-biological term associations from literature-supported statements describing functions of genes
Measurement: association by literature curation

1: A flexible rodlike structure that forms the main support of the body in the lowest chordates, such as the lancelet; a primitive backbone. 2: A similar structure in embryos of higher vertebrates, from which the spinal column develops. (BRENDA Tissue and Enzyme Source Ontology, BTO_0001768)

Genes (7):
HOXA4, FBN2, HOXA5, FBN1, LAMC1, TBXT, HOXB4
